Organism: Homo sapiens
Source: Harmonizome dataset Pathway Commons Protein-Protein Interactions
Set type: interacting protein
Association: protein-protein associations from low-throughput or high-throughput protein-protein interaction data
Measurement: association by data aggregation

Genes (31):
- B3GAT1 (beta-1,3-glucuronyltransferase 1)
- GXYLT1 (glucoside xylosyltransferase 1)
- B3GAT3 (beta-1,3-glucuronyltransferase 3)
- NDST2 (N-deacetylase and N-sulfotransferase 2)
- B3GALT6 (beta-1,3-galactosyltransferase 6)
- HS3ST3A1 (heparan sulfate-glucosamine 3-sulfotransferase 3A1)
- LRP10 (LDL receptor related protein 10)
- EXT1 (exostosin glycosyltransferase 1)
- HS3ST6 (heparan sulfate-glucosamine 3-sulfotransferase 6)
- LRP2 (LDL receptor related protein 2)
- HS6ST2 (heparan sulfate 6-O-sulfotransferase 2)
- NDST1 (N-deacetylase and N-sulfotransferase 1)
- GLCE (glucuronic acid epimerase)
- HS3ST5 (heparan sulfate-glucosamine 3-sulfotransferase 5)
- HS3ST1 (heparan sulfate-glucosamine 3-sulfotransferase 1)
- EXT2 (exostosin glycosyltransferase 2)
- B3GAT2 (beta-1,3-glucuronyltransferase 2)
- HPSE (heparanase)
- B4GALT7 (beta-1,4-galactosyltransferase 7)
- HS6ST3 (heparan sulfate 6-O-sulfotransferase 3)
- HS3ST4 (heparan sulfate-glucosamine 3-sulfotransferase 4)
- LRP12 (LDL receptor related protein 12)
- HS6ST1 (heparan sulfate 6-O-sulfotransferase 1)
- HS3ST3B1 (heparan sulfate-glucosamine 3-sulfotransferase 3B1)
- HPSE2 (heparanase 2 (inactive))
- LRP1 (LDL receptor related protein 1)
- NDST3 (N-deacetylase and N-sulfotransferase 3)
- LRP8 (LDL receptor related protein 8)
- HS3ST2 (heparan sulfate-glucosamine 3-sulfotransferase 2)
- HS2ST1 (heparan sulfate 2-O-sulfotransferase 1)
- NDST4 (N-deacetylase and N-sulfotransferase 4)

Set: GPC2
glypican 2.  (NCBI Entrez Gene Database, 221914)
Link: http://www.ncbi.nlm.nih.gov/gene/221914
